Organism: Danio rerio
Source: Gene Ontology annotations
Aspect: cellular component
Further genes annotated only to more specific terms: 806
Evidence codes: EXP inferred from experiment; IBA biological aspect of ancestor; IEA electronic annotation; ISS sequence or structural similarity

Genes annotated directly (4):
- vps26a (VPS26, retromer complex component A): located in, ISS
- pllp (plasmolipin): located in, EXP PMID:25706235; IEA
- trappc14 (trafficking protein particle complex subunit 14): located in, ISS; IEA
- dctn2 (dynactin subunit 2): located in, ISS

Genes annotated directly: is active in, IBA (10):
cd2ap cst3 dnajc6 gbgt1l3 gbgt1l8 gigyf2 slc34a1a slc34a1b ykt6 zgc:163030

Genes annotated directly: located in, IEA (10):
- picalma (phosphatidylinositol binding clathrin assembly protein a)
- picalmb (phosphatidylinositol binding clathrin assembly protein b)
- rab32b (RAB32b, member RAS oncogene family)
- rab38a (RAB38a, member RAS oncogene family)
- rab38b (RAB38b, member of RAS oncogene family)
- rab38c (RAB38c, member of RAS oncogene family)
- si:ch211-200p22.4 (si:ch211-200p22.4)
- stx10 (syntaxin 10)
- tsg101b (tumor susceptibility 101b)
- wu:fj42b12 (wu:fj42b12)

GO term: vesicle
Any small, fluid-filled, spherical organelle enclosed by membrane.
Identifier: GO:0031982
Parent terms: is a membrane-bounded organelle
Child terms with annotated genes: vesicle membrane (448); vesicle lumen (2); intracellular vesicle (804); extracellular vesicle (11)
